# GOBP_REGULATION_OF_CHOLESTEROL_IMPORT

Organism: Homo sapiens
Source: MSigDB 2026.2.Hs, GO biological process

regulation of cholesterol import

Members (6):
- ADIPOQ (adiponectin, C1Q and collagen domain containing)
- APOA2 (apolipoprotein A2)
- APOC3 (apolipoprotein C3)
- LAMTOR1 (late endosomal/lysosomal adaptor, MAPK and MTOR activator 1)
- MPO (myeloperoxidase)
- PLA2G2A (phospholipase A2 group IIA)

Exact source: GO:0060620
